ARGATROBAN
Homo sapiens, Probes & Drugs

Targets (6):
- F10 (coagulation factor X): biochemical pActivity 4.28
- F2 (coagulation factor II, thrombin): inhibitor; biochemical pActivity 7.7; drug target
- PLAT (plasminogen activator, tissue type): biochemical pActivity 4.06
- PRSS1 (serine protease 1): biochemical pActivity 5.42
- PRSS2 (serine protease 2): biochemical pActivity 5.7
- PRSS3 (serine protease 3): biochemical pActivity 5.7
